Organism: Mus musculus (genes given as human orthologs)
Source: Harmonizome dataset MPO Gene-Phenotype Associations
Set type: phenotype
Association: gene-phenotype associations from phenotyping studies of knockout mice
Measurement: association by various assays depending on phenotype

Genes (73):
ADAR, ANKRD17, ARAP3, ARID1A, ARID3A, ATP7A, CASP8, CBFB, CCM2, CDH1, CREBBP, DLC1, DNMT1, EGLN1, ELAVL1, EPOR, ERF, ETV2, F2, F3, FBXW7, FLI1, FLT4, FZD5, GATA1,
GATA2, GNA13, GTF2IRD1, HAND1, HSD17B7, ITGB8, JAG1, KDM6A, KLF2, LEMD3, LMO2, MAP2K1, MAPK14, MAPK7, MECOM, MRTFB, MTTP, MYC, MYCN, MYH9, MYOCD, NKX2-5, NOTCH1, NSDHL, PAK4,
PAXIP1, PIK3CA, PLPP3, PTPRB, RAPGEF2, RB1, RSPO3, SHC1, SLC25A19, SMAD5, SOS1, TAL1, TBX3, TEAD1, TGFB1, TGFBR2, UBR4, UBR5, WASF2, WNK1, ZFAT, ZFPM1, ZMIZ1

Gene list: pale yolk sac
bloodless yolk sac (Mammalian Phenotype Ontology, MP_0001722)
Link: http://www.informatics.jax.org/searches/Phat.cgi?id=MP:0001722
